Organism: Homo sapiens
Source: DGIdb

Targets (4):
- ATAD5 (ATPase family AAA domain containing 5): DTC
- BRCA1 (BRCA1 DNA repair associated): DTC
- RAB9A (RAB9A, member RAS oncogene family): DTC
- NPC1 (NPC intracellular cholesterol transporter 1): DTC

Compound: 6-HYDROXYFLAVONE
